# triglyceride mobilization

Organism: Saccharomyces cerevisiae S288C
Source: Gene Ontology annotations
Aspect: biological process
Evidence codes: IDA direct assay; IMP mutant phenotype

The release of triglycerides, any triester of glycerol, from storage within cells or tissues, making them available for metabolism.

Genes annotated directly (2):
- TGL4 (triacylglycerol lipase): involved in, IDA PMID:16135509; IMP PMID:16135509
- TGL5 (triacylglycerol lipase): involved in, IDA PMID:16135509; IMP PMID:16135509

Identifier: GO:0006642
Synonyms: triacylglycerol mobilization
Parent terms: is a triglyceride metabolic process
